Set: WP_PARKINSONS_DISEASE_PATHWAY
Species: Homo sapiens
Database: MSigDB 2026.2.Hs, WikiPathways
Description: Parkinson 39 s disease pathway
Exact source: WP2371

Members (38):
CYCS, ATXN2, GPR37, CCNE1, UBE2G2, UBE2G1, CCNE2, CASP2, CASP9, EPRS1, MAPK14, SEPTIN5, SNCAIP, DDC, CASP3, UBA7, LRRK2, UBE2J2, PINK1, SLC6A3, SYT11, UBA1, TH, MAPK12, CASP7,
UBE2J1, UBB, CASP6, HTRA2, UBE2L3, SNCA, APAF1, UCHL1, MAPK11, PARK7, PRKN, UBE2L6, MAPK13
